Disease: autoimmune disease of gastrointestinal tract
Species: Rattus norvegicus
Database: Rat Genome Database disease ontology annotations
Description: An autoimmune disease that is the abnormal functioning of the immune system that causes your immune system to produce antibodies or T cells against cells and/or tissues in the gastrointestinal tract.
Identifier: DOID:0060031
Parent terms: is a autoimmune disease; is a gastrointestinal system disease
Child terms with annotated genes: autoimmune gastritis (1); celiac disease (69); primary biliary cholangitis (114); autoimmune hepatitis (42); ulcerative colitis (143)
Further genes annotated only to more specific terms: 310
Evidence codes: ISO sequence orthology

Genes annotated directly (1):
- Nfat5 (nuclear factor of activated T-cells 5): ISO from ClinVar PMID:28492532
